# PD218464

Organism: Homo sapiens
Source: Probes & Drugs

Targets (17):
- ALDH1A1 (aldehyde dehydrogenase 1 family member A1): biochemical pActivity 7.65
- ALOX12 (arachidonate 12-lipoxygenase, 12S type): biochemical pActivity 6.3
- CTDSP1 (CTD small phosphatase 1): biochemical pActivity 4.96
- FBXO3 (F-box protein 3): biochemical pActivity 5.2
- FFP: biochemical pActivity 6.7
- G6PD (glucose-6-phosphate dehydrogenase): biochemical pActivity 4.84
- GAA (alpha glucosidase): biochemical pActivity 4.45
- HPGD (15-hydroxyprostaglandin dehydrogenase): biochemical pActivity 6.12
- KDM4E (lysine demethylase 4E): biochemical pActivity 4.85
- MAPT (microtubule associated protein tau): biochemical pActivity 4.55
- MPI (mannose phosphate isomerase): biochemical pActivity 5.12
- PHKA2 (phosphorylase kinase regulatory subunit alpha 2): biochemical pActivity 4.89
- PHOSPHO1 (phosphoethanolamine/phosphocholine phosphatase 1): biochemical pActivity 5.12
- PKM (pyruvate kinase M1/2): biochemical pActivity 5.44
- PMM2 (phosphomannomutase 2): biochemical pActivity 4.53
- PTPN11 (protein tyrosine phosphatase non-receptor type 11): biochemical pActivity 6.55
- TGR: biochemical pActivity 4.8
